Organism: Pseudomonas aeruginosa PAO1
Source: Gene Ontology annotations
Aspect: molecular function
Evidence codes: IBA biological aspect of ancestor; IEA electronic annotation

Genes annotated directly (2):
- PA2831 (hypothetical protein): enables, IEA; IBA
- PA3054 (hypothetical protein): enables, IEA; IBA

GO term: metallocarboxypeptidase activity
Catalysis of the hydrolysis of a single C-terminal amino acid residue from a polypeptide chain by a mechanism in which water acts as a nucleophile, one or two metal ions hold the water molecule in place, and charged amino acid side chains are ligands for the metal ions.
Identifier: GO:0004181
Parent terms: is a carboxypeptidase activity; is a metalloexopeptidase activity
